GO term: preribosome, small subunit precursor
Species: Canis lupus familiaris
Database: Gene Ontology annotations
Description: A preribosomal complex consisting of 20S pre-rRNA, ribosomal proteins including late-associating small subunit proteins, and associated proteins; a precursor of the eukaryotic cytoplasmic small ribosomal subunit.
Identifier: GO:0030688
Parent terms: is a preribosome
Child terms with annotated genes: Noc4p-Nop14p complex (2)
Aspect: cellular component
Evidence codes: IBA biological aspect of ancestor; IEA electronic annotation

Genes annotated directly: part of, IBA; IEA (8):
LTV1, RIOK1, RIOK3, BYSL, NOP9, NOB1, A0A8I3PXJ2, RIOK2

Genes annotated directly: part of, IEA (5):
- FTSJ3 (FtsJ RNA 2'-O-methyltransferase 3)
- RRP1B (ribosomal RNA processing 1B)
- LOC610048 (pre-rRNA-processing protein TSR1 homolog)
- SLX9 (SLX9 ribosome biogenesis factor)
- RRP1 (ribosomal RNA processing 1)

Further genes annotated to more specific terms (2):
NOC4L, NOP14
